3-methylcrotonyl-CoA carboxylase 2 deficiency
Xenopus tropicalis, Alliance of Genome Resources disease annotations

A 3-Methylcrotonyl-CoA carboxylase deficiency that has material basis in homozygous or compound heterozygous mutation in the gene encoding the beta subunit of 3-methylcrotonyl-CoA carboxylase on chromosome 5q13.

Identifier: DOID:0080580
Synonyms: 3 alpha methylcrotonyl-coa carboxylase 2 deficiency; 3 alpha methylcrotonylglycinuria 2; 3-methylcrotonylglycinuria II; MCC2D; MCC2 deficiency; MCCC2-RELATED DISORDER
Parent terms: is a 3-methylcrotonyl-CoA carboxylase deficiency
Evidence codes: IEA electronic annotation

Associated genes (1):
- mccc2 (methylcrotonyl-CoA carboxylase subunit 2): implicated via orthology, IEA based on MCCC2 (Hsa), Mccc2 (Dme)
